microRNA set: pericardium morphogenesis (GO:0003344)
Species: Homo sapiens
Database: miEAA, GO Annotations indirect mature

microRNAs (104):
- hsa-miR-448
- hsa-miR-4728-3p
- hsa-miR-204-5p
- hsa-miR-6740-5p
- hsa-miR-27b-3p
- hsa-miR-335-3p
- hsa-miR-8485
- hsa-miR-410-3p
- hsa-miR-515-5p
- hsa-miR-5695
- hsa-miR-5694
- hsa-miR-211-5p
- hsa-miR-1827
- hsa-miR-137-3p
- hsa-miR-6840-3p
- hsa-miR-935
- hsa-miR-1203
- hsa-miR-940
- hsa-miR-6808-5p
- hsa-miR-3613-3p
- hsa-miR-1266-3p
- hsa-miR-3170
- hsa-miR-125a-5p
- hsa-miR-101-3p
- hsa-miR-6855-5p
- hsa-miR-144-3p
- hsa-miR-6890-3p
- hsa-miR-943
- hsa-miR-30c-5p
- hsa-miR-4768-3p
- hsa-miR-4537
- hsa-miR-4700-5p
- hsa-miR-219b-3p
- hsa-miR-345-3p
- hsa-miR-1277-5p
- hsa-miR-200c-3p
- hsa-miR-9-5p
- hsa-miR-4793-5p
- hsa-miR-4755-5p
- hsa-miR-5700
- hsa-miR-4772-3p
- hsa-miR-665
- hsa-miR-637
- hsa-miR-4533
- hsa-let-7b-5p
- hsa-miR-129-5p
- hsa-miR-30a-5p
- hsa-miR-5003-5p
- hsa-miR-4667-5p
- hsa-miR-6761-3p
- hsa-miR-342-3p
- hsa-miR-8089
- hsa-miR-30d-5p
- hsa-miR-519d-5p
- hsa-miR-3667-3p
- hsa-miR-146a-5p
- hsa-miR-193b-5p
- hsa-miR-24-3p
- hsa-miR-4722-5p
- hsa-miR-4252
- hsa-miR-4284
- hsa-miR-3943
- hsa-miR-6125
- hsa-miR-542-3p
- hsa-miR-449a
- hsa-miR-34c-5p
- hsa-miR-34b-3p
- hsa-miR-139-5p
- hsa-miR-4743-5p
- hsa-miR-330-5p
- hsa-miR-139-3p
- hsa-miR-623
- hsa-miR-1225-3p
- hsa-miR-1277-3p
- hsa-miR-5006-3p
- hsa-miR-302f
- hsa-miR-34a-5p
- hsa-miR-627-3p
- hsa-miR-5196-3p
- hsa-miR-1-3p
- hsa-miR-190a-3p
- hsa-miR-6893-5p
- hsa-miR-296-5p
- hsa-miR-10b-5p
- hsa-miR-200b-3p
- hsa-miR-363-3p
- hsa-miR-326
- hsa-miR-181a-5p
- hsa-miR-30e-5p
- hsa-miR-4313
- hsa-miR-30b-5p
- hsa-miR-5088-3p
- hsa-miR-1304-3p
- hsa-miR-519e-5p
- hsa-miR-582-5p
- hsa-miR-5011-5p
- hsa-miR-130a-3p
- hsa-miR-23b-3p
- hsa-miR-6505-5p
- hsa-miR-22-3p
- hsa-miR-7155-5p
- hsa-miR-7152-5p
- hsa-miR-30a-3p
- hsa-miR-655-5p
